# Mesenchymal cells, Ear

Organism: Mus musculus
Source: singleCellBase
Tissue: Ear

Markers, PMID 31204303 (5):
- Twist2 (twist basic helix-loop-helix transcription factor 2)
- Ca9 (carbonic anhydrase 9)
- Sfrp2 (secreted frizzled-related protein 2)
- Clcx1
- Spp1 (secreted phosphoprotein 1)

Papers: Defective Tmprss3-Associated Hair Cell Degeneration in Inner Ear Organoids
